Organism: Homo sapiens
Source: Harmonizome dataset COSMIC Cell Line Gene Mutation Profiles
Set type: cell line
Association: gene-cell line associations by mutation of gene in cell line
Measurement: gene mutation by data aggregation

Genes (278):
LILRB1, TLR4, OTULIN, ZNF281, ZNF492, MYO10, FAM50B, SSH3, SVEP1, IRS1, LBX2, PKM, OR9A4, LRRIQ1, RALGAPA2, MPEG1, HOXB13, FMNL2, ATP2C2, PCDHGA7, ZNF148, NPRL2, NOL11, CHD7, HNRNPH1,
OR4F15, DISP3, DDX60L, DNAJC6, WDFY3, MCTP2, STK11IP, SLC7A2, MAP3K21, STAB2, AMT, ANK3, P2RX7, KCTD16, FERD3L, APOBEC4, CEP250, DLGAP1, SMG9, SLC35D4, RHOD, FBN3, GGTLC2, DCAF5, FYCO1,
HEG1, FAT1, CHRND, IFT43, CIT, CACNA1C, SUPV3L1, ARPP21, QARS, PHETA2, CPAP, TRIOBP, RAPGEF5, TRRAP, ZFPM2, ZNF609, SLC3A2, MAP3K5, NLRP12, THSD7B, TAP1, SEMA3E, SIRPB2, LPL, GAS6,
DUSP12, CALHM1, STAG1, RAB11B, SDAD1, NALCN, RAB37, TRIM3, MYO7B, UFC1, USH2A, DLEU1, SPDYC, UBR3, CAMSAP1, GLI1, NBPF14, ZNF83, MERTK, CARD11, TBATA, RSPH6A, UBQLNL, MAN2C1, PRMT5,
FASN, HSP90B1, TBC1D30, RASGRF1, CELSR2, KCNMB3, RRBP1, SLC22A1, CEL, ETS1, CER1, ZNF253, RPS6KC1, TMEM131, NAALADL1, NFXL1, GDAP2, GNLY, BIVM, TTC3, TNNT2, MANF, MROH2A, ASPHD2, MACF1,
FXR2, HMCN1, EMX1, LARS2, TOX4, ANKRD12, OR2L8, TBC1D1, SIL1, KIF20B, TCF7, RAB18, PLCB4, TP53BP2, MYO3A, MX1, CCR5, CD109, WNT4, HSP90AA1, TUFT1, HIVEP3, SYNPO2L, OSBPL10, SLC41A2,
BUD13, COL12A1, ERV3-1, MIER1, HCFC2, CFAP65, OR5C1, ADCY9, KANSL3, IGF2BP3, DACT2, HYDIN, TNK2, MTX1, PDE4DIP, ACP3, HDLBP, KRT24, SMARCC1, EFCAB8, HCN2, KRTAP5-2, TTN, LIMCH1, SEMA4C,
CHD5, OR8B12, IRF7, CSPP1, ZFYVE1, TBXA2R, DAPK2, CNNM2, ZBED4, CDH15, LRRC66, DNAJC9, ARHGEF4, XKR7, PGF, ARRDC3, CACNA1I, TUT4, SMPD4, SCG3, SLC41A3, CARD14, IMPG1, ALKBH7, MYO9A,
PCM1, ANKIB1, GOLGA6B, MED28, CPAMD8, BFSP1, SETX, ZNF804B, MYPN, JAK1, PSKH2, NIBAN3, DCAF8, ACOT4, KCNH5, TNRC6C, JMJD8, WSB2, PGM1, AP4E1, MITF, CACNA1G, KLK13, TCP1, CHCHD7,
NLRC3, MX2, DNAH3, LFNG, ZNF529, PGS1, SYNPO, GYS1, NLRP8, OR10K1, LIPF, KRT86, ZFYVE9, ABR, UHMK1, FBXO15, NRIP1, NFATC3, PDE8A, BICC1, OR14K1, SYNE2, DNAH7, TEX14, GDNF,
ZNF221, PAPPA, IQCC, C2CD2, ETFRF1, PISD, ZFR2, ZNF107, PTPRT, DST, ANPEP, SLC38A7, FARP2, CYFIP1, NCOR2, NSUN6, KIAA1671, MYL12A, OR6K2, MTCH2, MUC16, TCAP, EZH2, KMT2C, ZNF367,
A2M, CDKN2C, HAAO

Set: MHH-NB-11
